# X-linked neurodevelopmental disorder with poor or absent speech and behavioral abnormalities

Organism: Rattus norvegicus
Source: Alliance of Genome Resources disease annotations
Evidence codes: IEA electronic annotation

A syndromic X-linked intellectual disability characterized by global developmental delay apparent from infancy, hypotonia with delayed walking or inability to walk, severe-to-profound intellectual disability with poor or absent speech, and early-onset epilepsy that has material basis in hemizygous or heterozygous mutation in the IQSEC2 gene on chromosome Xp11. Females may be less severely affected than males.

Associated genes (1):
- Iqsec2 (IQ motif and Sec7 domain ArfGEF 2): implicated via orthology, IEA based on IQSEC2 (Hsa)

Identifier: DOID:0070698
Synonyms: NEDXSB
Parent terms: is a syndromic X-linked intellectual disability; is a X-linked dominant disease
